# decreased cerebellar granule cell number

Organism: Mus musculus
Source: Mouse Genome Informatics, Mammalian Phenotype annotations of single-gene genotypes

reduction in the number of the small neurons of the granule cell layer that send parallel fibers to the upper molecular layer, where they synapse with Purkinje cell dendrites

Genes whose perturbation gives this phenotype (12):
- bella: bella/bella PMID:22028674
- Clcc1 (chloride channel CLIC-like 1): Clcc1<m1J>/Clcc1<m1J> PMID:25698737
- Grid2 (glutamate receptor, ionotropic, delta 2): Grid2<ts3>/Grid2<ts3> PMID:25250835
- Prkab1 (protein kinase, AMP-activated, beta 1 non-catalytic subunit): Prkab1<Gt(RRR454)Byg>/Prkab1<Gt(RRR454)Byg> PMID:19217427
- Psap (prosaposin): Psap<tm2.1Juma>/Psap<tm2.1Juma> PMID:20175216; Psap<tm1Suz>/Psap<tm2.1Juma> PMID:20175216
- Pura (purine rich element binding protein A): Pura<tm1Herm>/Pura<tm1Herm> PMID:22010047
- Rnu2-8: Rnu2-8<nmf291>/Rnu2-8<nmf291> PMID:22265417; Rnu2-8<nmf291>/Rnu2-8<+> PMID:22265417
- Rora (RAR-related orphan receptor alpha): Rora<sg>/Rora<sg> PMID:4673255; Rora<tmgc26>/Rora<tmgc26> PMID:20722722; Rora<sg>/Rora<+> PMID:1511513
- Rpl27a (ribosomal protein L27A): Rpl27a<Sfa>/Rpl27a<+> PMID:21674502
- Scn8a (sodium channel, voltage-gated, type VIII, alpha): Scn8a<5J>/Scn8a<5J>
- Tnik (TRAF2 and NCK interacting kinase): Tnik<tm1Grnt>/Tnik<tm1Grnt> PMID:23035106
- Wdr81 (WD repeat domain 81): Wdr81<nur5>/Wdr81<nur5> PMID:23595742

Identifier: MP:0008924
Parent terms: is a abnormal cerebellar granule cell morphology; is a decreased neuron number
Child terms with annotated genes: absent cerebellar granule cells (1)
